Organism: Homo sapiens
Source: Harmonizome dataset GO Molecular Function Annotations 2023
Set type: molecular function
Association: gene-molecular function associations from curated gene annotations
Measurement: association by literature curation

Genes (8):
- DPEP1 (dipeptidase 1)
- TLR9 (toll like receptor 9)
- KDM2B (lysine demethylase 2B)
- KMT2A (lysine methyltransferase 2A)
- KDM2A (lysine demethylase 2A)
- CXXC1 (CXXC finger protein 1)
- KMT2B (lysine methyltransferase 2B)
- FBXL19 (F-box and leucine rich repeat protein 19)

Set: unmethylated CpG binding
Interacting selectively and non-covalently with unmethylated CpG motifs. Unmethylated CpG dinucleotides are often associated with gene promoters. (Gene Ontology, GO_0045322)
Link: http://amigo.geneontology.org/amigo/term/GO:0045322
